# UDP-N-acetylglucosamine-lysosomal-enzyme N-acetylglucosaminephosphotransferase complex (GO:0070622)

Organism: Homo sapiens
Source: miEAA, GO Annotations indirect mature

microRNAs (28):
- hsa-miR-1273h-5p
- hsa-miR-1292-3p
- hsa-miR-149-3p
- hsa-miR-1827
- hsa-miR-1910-3p
- hsa-miR-2467-3p
- hsa-miR-30b-3p
- hsa-miR-3192-5p
- hsa-miR-3612
- hsa-miR-3689a-3p
- hsa-miR-3689b-3p
- hsa-miR-3689c
- hsa-miR-377-5p
- hsa-miR-4257
- hsa-miR-4537
- hsa-miR-455-3p
- hsa-miR-4728-5p
- hsa-miR-6086
- hsa-miR-6499-3p
- hsa-miR-650
- hsa-miR-6511a-5p
- hsa-miR-6516-5p
- hsa-miR-6779-5p
- hsa-miR-6780a-5p
- hsa-miR-6785-5p
- hsa-miR-6799-5p
- hsa-miR-6883-5p
- hsa-miR-7106-5p
